Relations of Homo sapiens LRRN4 in curated interaction databases, through Pathway Commons

LRRN4 interacts with CYSRT1 (IntAct/BioGRID) [PMID 32296183]; DZIP1L (IntAct/BioGRID) [PMID 32296183]; HSF2BP (IntAct/BioGRID) [PMID 32296183]; KRTAP1-1 (IntAct/BioGRID) [PMID 32296183]; KRTAP3-3 (IntAct/BioGRID) [PMID 32296183]; MDFI (IntAct/BioGRID/HPRD) [PMID 16189514]; RNF208 (BioGRID) [PMID 31862882].